Organism: Schizosaccharomyces pombe
Source: Gene Ontology annotations
Aspect: molecular function
Evidence codes: EXP inferred from experiment; IBA biological aspect of ancestor; IDA direct assay; IEA electronic annotation; ISS sequence or structural similarity

Genes annotated directly (5):
- ape4 (aspartyl metalloaminopeptidase Ape4): enables, EXP PMID:20044953; IEA
- fma2: enables, IBA
- icp55 (peptidase Icp55): enables, IBA
- lap2: enables, ISS; IBA
- ysp2: enables, IDA PMID:18028193

Further genes annotated to more specific terms (4):
xpa1, ape2, fma1, fra1

GO term: aminopeptidase activity
Catalysis of the hydrolysis of a single N-terminal amino acid residue from a polypeptide chain.
Identifier: GO:0004177
Parent terms: is a exopeptidase activity
Child terms with annotated genes: initiator methionyl aminopeptidase activity (2); metalloaminopeptidase activity (9)
